# POU3F3 human tf ARCHS4 coexpression

Organism: Homo sapiens
Source: Enrichr library ARCHS4 TFs Coexp
Set type: genes whose expression correlates most with the named gene across public RNA-seq samples
Resource: http://amp.pharm.mssm.edu/archs4

Genes (299):
STMN4, SLC22A17, TRIM9, FAM171A1, CERS1, SOX2, NCAM1, CRB2, PKIA, FEZ1, TRIM2, GAREM2, CEP170, METRN, SETBP1, SRGAP1, LHX2, CHL1, CELSR3, PTPRD, CACNG7, KIAA0408, KIF21A, ADGRG1, EN2,
SEPTIN3, MAGED4B, APBB1, ISLR2, DCLK1, MARCKSL1, CRACD, FAT3, PLXNA2, ARVCF, ZBTB20, CUX2, ZNF704, GTF2IP1, RNF157, HES5, ZIC1, MLLT11, WSCD1, STMN1, ILDR2, TCF4, KIF3A, TTYH1, PRRT2,
CAMTA1, SDC3, NACAD, FXYD6, ZNF608, FZD3, MATCAP1, ANK2, NSG2, PEG10, KBTBD11, SAMD14, DDAH2, FRMD4A, DPF1, NGRN, TTLL7, DCLK2, MEGF8, DRAXIN, STAU2, SRGAP3, NLGN2, MAP6, ABI2,
ANO8, DISP3, CLIP3, GDAP1L1, RGMA, GRIN2B, PTN, CNIH2, RP3-403A15.5, CDK5R1, NCAN, KIDINS220, RGS12, GSTA4, ZNF536, AUTS2, CDH2, ADGRB1, ARHGAP21, FAM171A2, ZNF532, NREP, CDH20, PALM, SCD5,
PLXNA4, ASTN1, ST8SIA2, AFF2, DPYSL4, KIF5C, DPYSL3, IGFBP2, ATAT1, NES, AKT3, POU3F4, DIRAS1, ARNT2, MN1, KIAA1549, PIP4K2B, ZFTA, ARHGAP33, MYT1L, MAP1B, JPH4, MYT1, PRR36, KALRN,
CSPG5, ENO2, DLK1, RCOR2, PHF21B, ELAVL4, RND2, ITSN1, TMEM35A, PSD2, CDON, ELAVL3, ZSCAN18, NR2F1, GNAO1, PCDH8, BTBD17, MTCL3, DNER, NTRK3, KIF3C, NTRK2, ADGRL3, DPYSL5, CLIP2,
BOC, MAB21L3, CELF5, TMEM178B, PAK5, KLHDC8A, CADM4, SBK1, TUBB3, MSANTD3-TMEFF1, ADGRB2, NYAP1, TTBK1, IGLON5, VANGL2, NPAS3, C18orf32, KCNQ2, IRX1, EFS, DDR1, SMARCD3, TRIB2, GDI1, TUBA1A,
PPFIA2, B3GAT1, RPS15AP38, FUT9, GPM6A, LRRC4B, TMSB15A, RP11-382A20.3, TMOD2, STOX2, NOVA1, GRIA1, PDZD4, PGAP1, APC2, ZBTB18, SORCS3, CACNB3, RCN2, NDN, TTC3, SCN3A, PNMA1, ATP1B2, QKI,
LRRC7, BASP1, CORO2B, CSRNP3, KIF21B, C14orf132, CCDC177, DTX3, RUFY3, JAKMIP2, SYT11, PTPRS, CHD7, CRMP1, ANK3, SOBP, ELMOD1, KAZN, FJX1, TENM4, GPR173, BEND5, ATCAY, APC, SOX12,
SHC3, GPC2, FOXG1, MAP2, AGAP1, B4GALNT4, SMOC1, CELF3, SCN3B, POU3F2, CEP290, SOX1, APBA2, CCDC74A, CNTFR, ERC2, CKB, SOX11, BRSK2, RIMKLB, DISP2, NLGN3, CACNG4, ZNF423, ABAT,
TSPAN11, TNIK, ATP9A, TRIM67, NRXN2, MAPK10, ENC1, LRRC55, ROBO1, TUBB2A, IL17RD, APLP1, FNBP1L, MAGED4, DLG2, SLIT1, GNG4, FAM181B, GNG2, HSDL1, CCDC88A, CTNND2, CTNNA2, MYEF2, CTXN1,
AGPAT4, NDFIP1, ARK2C, DCHS1, TCAF1, FAM131B, CELSR2, MAPT, FAM168A, INA, AFDN, KIF1B, MPPED1, RFX3, TMEFF1, CDH4, PFN2, PCDHGB6, KLC1, CLASP2, MEX3A, NKAIN4, RBFOX2, SEMA5B
